Phenotype: resistance to chemicals: increased (cadmium sulfate)
Species: Candida albicans SC5314
Database: Candida Genome Database phenotype annotations
Parent terms: is a resistance to chemicals: increased

Genes whose perturbation gives this phenotype (1):
- PMC1 (calcium-transporting ATPase): null, homozygous diploid, classical genetics PMID:30728284
